Gene set: IRF4 (part 1 of 2)
Species: Homo sapiens
Database: Harmonizome dataset ENCODE Transcription Factor Targets
Description: interferon regulatory factor 4. The protein encoded by this gene belongs to the IRF (interferon regulatory factor) family of transcription factors, characterized by an unique tryptophan pentad repeat DNA-binding domain. The IRFs are important in the regulation of interferons in response to infection by virus, and in the regulation of interferon-inducible genes. This family member is lymphocyte specific and negatively regulates Toll-like-receptor (TLR) signaling that is central to the activation of innate and adaptive immune systems. A chromosomal translocation involving this gene and the IgH locus, t(6;14)(p25;q32), may be a cause of multiple myeloma. Alternatively spliced transcript variants have been found for this gene. [provided by RefSeq, Aug 2010] (NCBI Entrez Gene Database, 3662)
Link: http://www.ncbi.nlm.nih.gov/gene/3662
Set type: transcription factor
Association: target gene-transcription factor associations by binding of transcription factor near transcription start site of gene
Measurement: transcription factor DNA-binding by ChIP-seq

Genes (4657):
AAAS, AAGAB, AAMDC, AAMP, AAR2, AARS2, AASDH, AASDHPPT, ABCA11P, ABCA12, ABCA15P, ABCA17P, ABCA3, ABCA7, ABCB4, ABCB7, ABCB8, ABCC1, ABCC10, ABCC5, ABCD2, ABCE1, ABHD13, ABHD17B, ABHD18,
ABI3, ABITRAM, ABRACL, ABT1, ACAD11, ACAD9, ACBD3, ACBD5, ACBD6, ACCS, ACD, ACKR3, ACOT1, ACOT8, ACOX3, ACP2, ACSL1, ACSL5, ACSM3, ACSM5, ACSS1, ACTA2, ACTB, ACTG1, ACTR1B,
ACTR3, ACVR2A, ACY3, ACYP2, ADAM19, ADAM28, ADAM8, ADAMTSL2, ADARB2, ADAT1, ADAT2, ADAT3, ADCK1, ADD1, ADD3, ADGRE5, ADGRF3, ADGRG5, ADGRL1, ADK, ADNP, ADORA2A, ADPGK, ADPRH, ADPRM,
ADPRS, ADSL, AEN, AFF3, AFG1L, AFG2B, AFTPH, AGBL5, AGER, AGK, AGPAT2, AGPAT5, AGTPBP1, AHCY, AHCYL1, AHCYL2, AICDA, AIDA, AIM2, AIMP2, AK2, AKAP13, AKAP8L, AKIRIN1, AKIRIN2,
AKR1A1, AKR1B15, AKT1S1, ALCAM, ALDH18A1, ALDH6A1, ALDOA, ALG10, ALG10B, ALG13, ALG3, ALG5, ALKBH2, ALKBH3, ALKBH5, ALKBH8, ALOXE3, AMD1, AMMECR1L, AMN1, AMT, AMZ2, AMZ2P1, ANAPC1, ANAPC10,
ANAPC13, ANAPC2, ANAPC5, ANG, ANGEL2, ANGPTL6, ANKHD1, ANKHD1-EIF4EBP3, ANKMY1, ANKMY2, ANKRD11, ANKRD13A, ANKRD13C, ANKRD13C-DT, ANKRD13D, ANKRD17, ANKRD18A, ANKRD20A1, ANKRD20A11P, ANKRD20A2P, ANKRD20A3P, ANKRD20A4P, ANKRD20A5P, ANKRD20A8P, ANKRD24,
ANKRD26, ANKRD31, ANKRD33B, ANKRD36, ANKRD36B, ANKRD53, ANKS1A, ANO6, ANO8, ANP32E, ANXA1, ANXA2, ANXA2R, AOPEP, AP1G1, AP1G2, AP1S2, AP1S3, AP2B1, AP3M1, AP3M2, AP3S1, AP3S2, AP4B1, AP4E1,
AP4M1, AP5M1, AP5S1, AP5Z1, APBA1, APBA3, APBB3, APEH, APEX1, APH1A, APOA1, APOBEC3B, APOBEC3C, APOBEC3D, APOBEC3F, APOBEC3G, APOBR, APOC2, APOC4, APOC4-APOC2, APOL1, APOL2, APOM, AQP3, AQP7,
AQP7P1, AQP7P3, AQR, ARB2BP, ARF4, ARF6, ARFIP1, ARFRP1, ARHGAP1, ARHGAP11A, ARHGAP11B, ARHGAP15, ARHGAP17, ARHGAP18, ARHGAP21, ARHGAP22, ARHGAP30, ARHGAP31, ARHGAP39, ARHGDIB, ARHGEF1, ARHGEF12, ARHGEF2, ARHGEF35, ARHGEF5,
ARID1A, ARID2, ARID3B, ARID4B, ARID5A, ARIH1, ARIH2, ARIH2OS, ARL1, ARL17A, ARL3, ARL5B, ARL6IP1, ARL6IP5, ARL6IP6, ARL8B, ARMC1, ARMC5, ARMC7, ARMC8, ARPC3, ARPC5L, ARRDC3, ARSB, ARSG,
ARSK, ARTN, ASAH2B, ASAP1, ASB13, ASB16-AS1, ASB2, ASB3, ASF1B, ASH1L, ASPHD2, ASXL1, ATAD1, ATAD2, ATAD2B, ATAD3A, ATAD3B, ATAD5, ATF3, ATF4, ATF5, ATF6, ATF7, ATF7IP2, ATG101,
ATG12, ATG16L2, ATG3, ATL2, ATL3, ATM, ATN1, ATP10D, ATP12A, ATP13A1, ATP1A1-AS1, ATP1B3, ATP2C1, ATP5F1B, ATP5MC1, ATP5MC2, ATP5MC3, ATP5ME, ATP5MK, ATP5PF, ATP6V0A1, ATP6V1A, ATP6V1D, ATP6V1G2, ATP7A,
ATP8A1, ATP9B, ATPAF2, ATR, ATXN1L, ATXN2, ATXN2L, AUNIP, AUP1, AURKAIP1, AXDND1, AZI2, B2M, B3GALNT2, B3GAT3, B3GNT1, B3GNT7, BABAM2, BACC1, BAG4, BAIAP2L1, BAK1, BANF1, BANK1, BANP,
BARD1, BASP1, BASP1-AS1, BATF, BAX, BAZ1A, BAZ2A, BBC3, BBS10, BBS4, BCAS4, BCAT1, BCCIP, BCKDK, BCL11A, BCL2, BCL2A1, BCL2L1, BCL2L2, BCL2L2-PABPN1, BCLAF1, BCOR, BCRP3, BDP1, BEND3,
BEND4, BEND6, BET1, BFAR, BHLHE40, BIRC2, BIRC3, BIRC6, BKGD, BLK, BLM, BLNK, BLOC1S5, BLOC1S5-TXNDC5, BLTP2, BLVRA, BLZF1, BMF, BMP2K, BMS1, BMS1P1, BMS1P4, BNIP1, BOD1, BOD1L1,
BOLA1, BOLA2, BOLA2B, BORCS5, BORCS8, BORCS8-MEF2B, BPGM, BPHL, BPTF, BRCA2, BRF2, BRI3BP, BRIX1, BRK1, BRMS1L, BROX, BRWD1, BRWD1-AS1, BSCL2, BSDC1, BTD, BTF3L4, BTG1, BTG2, BTN2A1,
BTN2A3P, BTN3A2, BTRC, BUB1, BYSL, BZW2, C10orf88, C10orf95, C11orf24, C11ORF48, C11orf58, C11orf65, C11orf71, C12orf57, C15orf40, C16orf54, C17orf75, C19orf25, C19orf48P, C19orf53, C19orf73, C1D, C1GALT1, C1orf35, C1orf54,
C1orf74, C1R, C1RL, C1RL-AS1, C21orf91, C2CD2, C2CD3, C2CD5, C2orf42, C2orf76, C2orf78, C3orf18, C3orf38, C4orf46, C5orf15, C5orf22, C5orf24, C8orf33, C8orf44, C8orf44-SGK3, C9orf43, C9orf72, C9orf85, CA13, CA2,
CA5BP1, CAAP1, CAB39L, CACYBP, CAGE1, CALCOCO2, CALM1, CALM2, CALM3, CAMK2D, CAMKMT, CAMLG, CAMSAP1, CAMTA2, CANX, CAP1, CAPN10, CAPNS1, CAPS2, CARD16, CARD19, CARD8, CARD8-AS1, CARF, CASC3,
CASK, CASP10, CASP3, CASP6, CASP7, CASP8, CASP9, CASTOR1, CASTOR2, CASTOR3P, CAT, CATSPER2, CATSPERD, CAVIN3, CBFA2T3, CBLL1, CBX3, CBX5, CBX6, CBY2, CCAR2, CCDC102A, CCDC107, CCDC121, CCDC124,
CCDC13, CCDC134, CCDC137, CCDC142, CCDC144A, CCDC144BP, CCDC144CP, CCDC146, CCDC157, CCDC163, CCDC174, CCDC191, CCDC47, CCDC51, CCDC59, CCDC6, CCDC71L, CCDC74A, CCDC74B, CCDC77, CCDC83, CCDC85B, CCDC86, CCDC88A, CCDC88C,
CCDC9, CCDC90B, CCDC97, CCL15, CCL22, CCL3, CCL3L1, CCL3L3, CCL4, CCL4L1, CCL4L2, CCNC, CCND3, CCNH, CCNI, CCNL1, CCR1, CCR10, CCR5, CCR6, CCR7, CCR9, CCT2, CCT3, CCT4,
CCT6A, CCT6B, CCT7, CCT8, CCZ1, CCZ1B, CD14, CD164, CD1D, CD200R1, CD209, CD22, CD226, CD27, CD274, CD28, CD2BP2, CD300A, CD37, CD38, CD48, CD5, CD53, CD55, CD5L,
CD68, CD74, CD79A, CD79B, CD86, CD8A, CD93, CDC123, CDC16, CDC26, CDC37, CDC42EP3, CDC42SE1, CDC42SE2, CDC50A, CDC73, CDCA2, CDCA3, CDCA5, CDK1, CDK11A, CDK11B, CDK12, CDK13, CDK16,
CDK17, CDK19, CDK20, CDK4, CDK5, CDK5RAP1, CDKAL1, CDKL3, CDON, CDRT15P3, CDS2, CDV3, CEACAM1, CEACAM3, CEACAM6, CEBPZ, CELSR3, CENATAC, CENPL, CENPN, CENPP, CENPQ, CENPS, CENPS-CORT, CENPT,
CENPU, CENPW, CEP104, CEP120, CEP135, CEP164, CEP170, CEP19, CEP290, CEP350, CEP44, CEP57, CEP63, CEP68, CEP89, CEP95, CERT1, CES1, CFAP119, CFAP20, CFAP20DC, CFAP251, CFAP298, CFAP410, CFAP418,
CFAP61, CFAP68, CFAP77, CFHR4, CFL1, CFL1P1, CFLAR, CFLAR-AS1, CFP, CGGBP1, CHAF1A, CHAMP1, CHCHD2, CHCHD3, CHCHD4, CHD1L, CHD2, CHEK1, CHEK2, CHMP1B, CHMP3, CHMP4A, CHP1, CHRAC1, CHRNA6,
CHST12, CHTOP, CHUK, CHURC1, CHURC1-FNTB, CIAO1, CIAO2A, CIDECP1, CIITA, CIMAP1B, CIMAP1D, CINP, CKAP2, CKMT1A, CKMT1B, CKS1B, CKS2, CLASP1, CLASRP, CLCN1, CLCN2, CLCN3, CLDN1, CLDN12, CLDND1,
CLEC17A, CLEC2D, CLEC7A, CLINT1, CLIP2, CLK1, CLN3, CLN5, CLNS1A, CLPB, CLPX, CLTA, CLTB, CLTC, CLUH, CMC1, CMC2, CMPK2, CMSS1, CMTM3, CMTR1, CNDP2, CNEP1R1, CNIH4, CNOT1,
CNOT2, CNPY2, CNPY3, COA1, COA6, COASY, COG3, COG8, COL1A1, COL8A2, COL9A2, COMMD1, COMMD10, COMMD2, COMMD3, COMMD3-BMI1, COMMD4, COMMD8, COMMD9, COP1, COPB2, COPG1, COPS2, COPS4, COPS7A,
COPS7B, COPS8, COQ10A, COQ4, COQ7, COQ8B, CORIN, CORO1A, CORO1C, COX16, COX6A1, COX6C, COX7A2, COX8A, COXFA4, COXFA4L2, CPAP, CPEB3, CPNE3, CPNE8, CPO, CPOX, CPPED1, CPQ, CPSF1,
CPSF3, CPSF4, CR1, CRACR2A, CRADD, CREB3, CREBL2, CRKL, CRLF2, CRTC2, CRY2, CRYBG1, CRYZ, CSF3, CSH1, CSH2, CSKMT, CSNK1A1, CSTF2T, CSTPP1, CT45A1, CT45A2, CT45A3, CT45A5, CTAG1A,
CTAG1B, CTAGE4, CTAGE6, CTBS, CTC1, CTDSP1, CTDSPL2, CTH, CTNNA1, CTNNAL1, CTNNB1, CTNND1, CTRB1, CTSS, CTSZ, CTTNBP2NL, CTU1, CUEDC1, CUEDC2, CUL2, CUL4A, CUL5, CUTA, CWC25, CWC27,
CWF19L1, CXCR3, CXXC1, CXXC4, CYB561A3, CYB561D2, CYB5B, CYB5D1, CYB5R2, CYB5R4, CYBA, CYBC1, CYCS, CYP1B1-AS1, CYP20A1, CYP2R1, CYP4F11, CYP4F24P, CYP4V2, CYP51A1, CYREN, CYSTM1, CYTOR, CZIB, D2HGDH,
DAD1, DALRD3, DANCR, DAP3, DAPK2, DAPK3, DAPP1, DARS1, DARS2, DBF4B, DBI, DBIL5P, DCAF10, DCAF11, DCAF16, DCAF17, DCAF5, DCAF6, DCAF7, DCAF8, DCAKD, DCDC1, DCLRE1A, DCLRE1B, DCLRE1C,
DCP1A, DCP1B, DCP2, DCPH1, DCTD, DCTN1, DCTN4, DCTN5, DCTN6, DCUN1D4, DCUN1D5, DDA1, DDI2, DDIAS, DDIT4, DDR2, DDTL, DDX1, DDX11, DDX11L10, DDX11L2, DDX12P, DDX17, DDX18, DDX19A,
DDX19B, DDX20, DDX21, DDX23, DDX27, DDX28, DDX39B, DDX3X, DDX41, DDX42, DDX5, DDX50, DDX51, DDX55, DDX59, DDX60, DEDD2, DEF6, DEGS1, DEK, DELE1, DENND2D, DENND3, DENND4A, DENND4B,
DENND5A, DENR, DET1, DFFA, DFFB, DGKA, DGLUCY, DGUOK, DHFR2, DHRS12, DHRS13, DHRS4L2, DHTKD1, DHX33, DHX40, DHX58, DHX8, DIAPH1, DIMT1, DIPK1A, DIPK2A, DIS3, DISC1, DISP1, DIXDC1,
DLAT, DLGAP5, DLST, DMAP1, DMXL2, DNAAF10, DNAAF11, DNAAF19, DNAAF2, DNAAF4-CCPG1, DNAH7, DNAJA3, DNAJB11, DNAJB12, DNAJB4, DNAJC11, DNAJC14, DNAJC15, DNAJC16, DNAJC2, DNAJC24, DNAJC25, DNAJC25-GNG10, DNASE1L3, DNASE2,
DNM1L, DNM1P41, DNM1P46, DNM2, DNPEP, DNPH1, DNTTIP2, DOC2GP, DOCK10, DOK2, DOP1A, DPH3, DPM1, DPP3, DPP4, DPP8, DPP9, DPY19L4, DPY30, DR1, DRG1, DRG2, DROSHA, DSCR9, DSN1,
DSTYK, DTWD1, DTX2, DTX3L, DTX4, DUS2, DUSP10, DUSP12, DUSP16, DUSP19, DUSP2, DUSP22, DUSP5, DUX4L4, DVL2, DXO, DYNC1I2, DYNC2I1, DYNC2I2, DYNC2LI1, DYNLRB1, DYNLT2, DYNLT2B, DYRK3, E2F1,
EAPP, EARS2, EBAG9, EBF1, EBI3, ECD, ECE2, ECHDC1, ECHDC2, ECPAS, ECSIT, EDC4, EEA1, EED, EEF1A1, EEF1AKMT3, EEF1B2, EEF2, EEF2K, EEF2KMT, EFCAB7, EFHC1, EFHD2, EFL1, EFR3A,
EFTUD2, EGFEM1P, EGLN2, EGR1, EHBP1L1, EHD1, EHD4, EIF1AD, EIF1B, EIF2A, EIF2AK3, EIF2AK4, EIF2B1, EIF2B3, EIF2B4, EIF2D, EIF2S1, EIF2S2, EIF2S3, EIF3B, EIF3C, EIF3CL, EIF3D, EIF3E, EIF3F,
EIF3G, EIF3I, EIF3K, EIF3M, EIF4A2, EIF4A3, EIF4E, EIF4E2, EIF4ENIF1, EIF4G2, EIF5A, EIF5B, EIPR1, ELF1, ELK3, ELK4, ELL2, ELL3, ELMO1, ELMOD2, ELMOD3, ELOC, ELOF1, ELP1, ELP2,
ELP3, ELP6, EMC1, EMC3, EMC4, EMC7, EME1, EME2, EMG1, EML2, EMP3, EMSY, ENDOG, ENDOV, ENKUR, ENO1, ENO1-AS1, ENOSF1, ENTPD3-AS1, ENY2, EOLA2, EPB41L4A, EPB41L4A-AS1, EPC1, EPC2,
EPCIP-AS1, EPHA6, EPHB2, EPM2AIP1, EPRS1, EPSTI1, ERAP1, ERC1, ERCC5, ERCC6, ERCC6L2, ERCC6L2-AS1, ERCC8, ERH, ERI1, ERI2, ERLEC1, ERLIN2, ERMARD, ERN1, ERP29, ERV3-1, ERVK13-1, ESF1, ESR1,
ESYT1, ESYT2, ETFDH, ETV6, EVC, EVL, EWSR1, EXD1, EXD2, EXO1, EXOC2, EXOC3L4, EXOC5, EXOC8, EXOSC3, EXOSC6, EXOSC8, EXOSC9, F11R, F8A1, F8A2, F8A3, FAAP24, FABP5P3, FAH,
FAHD1, FAHD2A, FAHD2B, FAIM, FAM110A, FAM111B, FAM114A2, FAM133B, FAM135A, FAM149B1, FAM151B, FAM156B, FAM162A, FAM184A, FAM185A, FAM201A, FAM216A, FAM220A, FAM225A, FAM225B, FAM227B, FAM234A, FAM241A, FAM27B, FAM27C,
FAM53C, FAM66B, FAM66C, FAM66D, FAM76B, FAM86B1, FAM86B2, FAM86C1P, FAM86C2P, FAM86DP, FAM86EP, FAM86FP, FAM86HP, FAM90A1, FAM90A25P, FAN1, FANCD2, FANCF, FANCG, FANCI, FARP2, FARS2, FARSA, FAS, FASTKD4,
FASTKD5, FBRS, FBXL15, FBXL17, FBXL19, FBXL19-AS1, FBXL8, FBXL9P, FBXO15, FBXO16, FBXO22, FBXO28, FBXO3, FBXO31, FBXO33, FBXO34, FBXO36, FBXO4, FBXO45, FBXO46, FBXO5, FBXO8, FBXW11, FBXW2, FBXW7,
FCAMR, FCER2, FCGR2B, FCGR2C, FCHSD2, FCRL4, FCRL5, FCRLA, FDPS, FDXACB1, FDXR, FEM1A, FEM1B, FERMT3, FFAR1, FGD2, FGD6, FGF2, FGF7P3, FGF7P6, FHIP1A, FIBP, FIGNL1, FIZ1, FKBP15,
FLACC1, FLI1, FLJ21408, FLJ30679, FLJ36000, FLJ42627, FLJ43681, FLT3LG, FMC1, FMR1, FNDC3B, FNIP1, FNTA, FNTB, FOXA3, FOXD2, FOXD4L1, FOXD4L3, FOXD4L4, FOXD4L5, FOXD4L6, FOXH1, FOXJ3, FOXK2, FOXN2,
FOXO3, FRA10AC1, FRAT1, FRG1, FRG1BP, FSCN1, FSD1L, FSD2, FSIP1, FSIP2, FSTL3, FTH1P3, FTL, FTO, FTSJ3, FUBP1, FUCA2, FUNDC2, FUS, FXYD7, FYCO1, FZD1, FZR1, G0S2, GABPA,
GABPB1, GABPB1-IT1, GABPB2, GADD45A, GADD45B, GADD45GIP1, GALC, GALK2, GALM, GALNT3, GALNT4, GAPDH, GAPVD1, GAR1, GARS1, GART, GAS5, GATAD2A, GATB, GATC, GBA1, GBE1, GBF1, GBP4, GBP6,
GCA, GCDH, GCNT1, GCSAM, GDAP1, GDPD3, GEM, GEMIN4, GEMIN5, GET4, GFM1, GFM2, GGA3, GGNBP2, GGPS1, GGT3P, GGTLC2, GH1, GHDC, GHITM, GHRL, GID4, GIN1, GINM1, GINS3,
GIPR, GKAP1, GLB1L, GLDC, GLIPR1L1, GLIPR1L2, GLOD4, GLRX5, GLS, GLT8D1, GLTPD2, GLUD1, GLYCTK, GM2A, GMEB2, GMNN, GMPR2, GNA13, GNAI1, GNB2, GNG2, GNG5, GNGT2, GNL3, GNRHR2,
GNS, GOLGA3, GOLGA5, GOLGA6A, GOLGA6B, GOLGA6C, GOLGA6L1, GOLGA6L6, GOLGA8IP, GOLGB1, GOLIM4, GOLM2, GOLT1B, GORAB, GORASP1, GORASP2, GOSR1, GOSR2, GOT2, GP1BA, GPALPP1, GPATCH4, GPATCH8, GPBP1, GPBP1L1,
GPHN, GPHRA, GPHRB, GPKOW, GPN1, GPN3, GPR108, GPR137C, GPR15LG, GPR18, GPR55, GPR88, GPRC5B, GPX4, GRAMD2B, GRAP, GRAPL, GRK2, GRK3, GRK6, GRN, GRPEL2, GRWD1, GSK3A, GSK3B,
GSR, GSTA4, GSTCD, GSTP1, GTF2A2, GTF2B, GTF2E1, GTF2F1, GTF2H1, GTF2H2, GTF2H2B, GTF2H2C, GTF2H2C_2, GTF2H3, GTF2IP1, GTF2IRD2, GTF2IRD2B, GTF3A, GTF3C3, GTF3C5, GTPBP1, GTPBP10, GTPBP2, GTPBP3, GTPBP4,
GTSE1, GTSE1-DT, GUCD1, GUF1, GUK1, GUSB, GUSBP1, GUSBP11, GUSBP15, GUSBP2, GUSBP3, GUSBP4, GUSBP9, GYS1, H1-2, H1-3, H1-4, H1-9P, H2AB1, H2AB2, H2AB3, H2AC11, H2AC12, H2AC13, H2AC14,
H2AC15, H2AC16, H2AC17, H2AC18, H2AC19, H2AC20, H2AC21, H2AC25, H2AC4, H2AC6, H2AC7, H2AC8, H2AX, H2AZ1, H2AZ2, H2BC10, H2BC11, H2BC12, H2BC13, H2BC14, H2BC15, H2BC17, H2BC18, H2BC20P, H2BC21,
H2BC26, H2BC3, H2BC4, H2BC5, H2BC6, H2BC7, H2BC8, H2BC9, H2BP1, H3-3B, H3C1, H3C10, H3C11, H3C12, H3C13, H3C14, H3C15, H3C2, H3C3, H3C4, H3C7, H3C8, H4C1, H4C11, H4C12,
H4C13, H4C14, H4C15, H4C16, H4C2, H4C3, H4C8, H4C9, HACD2, HACD4, HACL1, HACL2, HADHA, HADHB, HAGH, HAUS2, HAUS6, HAVCR2, HAX1, HBP1, HBS1L, HCFC2, HCG11, HCLS1, HCST,
HDAC1, HDAC2, HDHD2, HEATR1, HEATR5A, HECTD1, HELB, HELLS, HELQ, HEMK1, HERC1, HERC2, HERC2P2, HERC2P3, HERC2P7, HERC2P9, HERC5, HERC6, HERPUD1, HEXA, HEXA-AS1, HEXIM1, HEXIM2, HGFAC, HIGD2A,
HIGD2B, HIKESHI, HILPDA, HINT3, HIRA, HIRIP3, HIVEP1, HIVEP2, HLA-DRB5, HLA-E, HLA-H, HM13, HMBOX1, HMG20A, HMGA1, HMGB1, HMGCL, HMGCS1, HMGN4, HMGXB3, HMMR, HNF1B, HNRNPA0, HNRNPA1, HNRNPA1L2,
HNRNPA1P10, HNRNPA2B1, HNRNPD, HNRNPF, HNRNPH3, HNRNPK, HNRNPUL1, HNRNPUL2, HNRNPUL2-BSCL2, HOMER1, HOMEZ, HOOK2, HOTAIRM1, HOXA1, HPD, HPS5, HPSE2, HS6ST1, HSBP1L1, HSCB, HSD11B1L, HSD17B11, HSD17B14, HSD17B7, HSD17B7P2,
HSDL2, HSH2D, HSP90AB1, HSP90B1, HSPA13, HSPA1L, HSPA4, HSPA4L, HSPA5, HSPA6, HSPA7, HSPA9, HSPB6, HSPD1, HSPE1, HSPE1-MOB4, HSPH1, HTR5A, HTRA2, HUS1, HYAL2, HYCC2, IARS1, IBA57, ICAM1,
ICAM2, ICE1, ID2, IDE, IDS, IER3, IFFO1, IFI35, IFI44, IFI6, IFIH1, IFIT1, IFIT5, IFITM1, IFITM2, IFITM3, IFNA13, IFNAR2, IFNGR1, IFT38, IFT46, IFT56, IFT57, IFT74, IGFBP4,
IGFLR1, IGHMBP2, IKZF3, IL10RA, IL12A, IL12RB1, IL21R, IL23R, IL27, IL27RA, IL2RB, IL2RG, IL3RA, IL4, IL4I1, IL6ST, IL7, IL7R, ILF2, ILF3, IMP3, IMP4, IMPA1, ING2, INKA2,
INO80, INO80B, INO80B-WBP1, INO80C, INO80E, INSC, INTS10, INTS12, INTS14, INTS2, INTS3, INTS4, INTS4P1, INTS4P2, INTS5, INTS9, IPCEF1, IPO4, IPPK, IQCH, IQGAP2, IQUB, IRAG2, IRF2, IRF2BP2,
IRF5, IRF7, IRF9, IRGQ, ISCU, ISG15, ISG20, ISG20L2, ISX, ISY1, ISY1-RAB43, ITFG2, ITGA4, ITGAL, ITGB1, ITGB1BP1, ITGB2, ITGB3BP, ITGB7, ITGB8, ITPK1-AS1, ITPKC, ITPR1, ITPR2, IVL,
IVNS1ABP, JAG1, JAK2, JAZF1-AS1, JDP2, JKAMP, JMJD4, JMJD6, JMJD8, JMY, JOSD1, JPX, JUN, JUNB, KANSL3, KAT2B, KAT5, KBTBD3, KBTBD4, KBTBD6, KBTBD7, KCNE1, KCNN4, KCNQ5, KCTD10,
KCTD19, KCTD5, KCTD9, KDELR1, KDM1A, KDM2A, KDM3A, KDM4A, KDM4C, KDM5A, KDM5C, KDM8, KDSR, KGD4, KHDC4, KHK, KIAA0319L, KIAA0586, KIAA0825, KIAA1191, KIAA1586, KIF13A, KIF18B, KIF1B, KIF20B,
KIF21B, KIF22, KIF23, KIF24, KIF2A, KIF3B, KIF9, KIR3DX1, KLF12, KLF7, KLF9, KLHDC9, KLHL12, KLHL18, KLHL20, KLHL6, KLHL8, KLKP1, KLLN, KLRD1, KMT2A, KMT2C, KMT2E, KMT5B, KNL1,
KNTC1, KPNB1, KRR1, KRTAP21-3, KRTAP4-2, KRTCAP2, KSR1, L3HYPDH, LACTB2, LAMC1, LAMP1, LAMP3, LAMTOR2, LAMTOR4, LAMTOR5, LANCL2, LAP3, LAPTM4A, LARP7, LARS1, LAS1L, LASP1, LAT2, LAX1, LCE3E,
LCK, LCMT2, LCP1, LCTL, LDAH, LEKR1, LEO1, LETMD1, LGALS17A, LGALS9, LGALS9B, LGALS9C, LGI4, LIAS, LIG4, LILRB1, LILRB4, LIMD1, LIME1, LIN37, LIN52, LINC00114, LINC00115, LINC00235, LINC00240,
LINC00265, LINC00273, LINC00304, LINC00324, LINC00339, LINC00426, LINC00494, LINC00526, LINC00652, LINC01011, LINC01465, LINC01547, LINC01590, LINC01816, LINC02389, LINC02716, LINC02909, LINC03042, LINGO1, LIPN, LIPT1, LLPH, LMBRD1, LMBRD2, LMNB1,
LMO2, LNP1, LNPEP, LNX2, LOC100093631, LOC100128164, LOC100128573, LOC100128682, LOC100129083, LOC100130451, LOC100130987, LOC100130992, LOC100131347, LOC100131564, LOC100132077, LOC100132352, LOC100132356, LOC100132741, LOC100132891, LOC100133091, LOC100133286, LOC100133315, LOC100133920, LOC100134868, LOC100190986,
LOC100240735, LOC100268168, LOC100287944, LOC100288069, LOC100288778, LOC100288842, LOC100289230, LOC100289361, LOC100289495, LOC100289511, LOC100289561, LOC100294362, LOC100499194, LOC100499489, LOC100505795, LOC100505912, LOC100506083, LOC100506178, LOC100506207, LOC100506801, LOC100506804, LOC100506844, LOC100506990, LOC100507250, LOC100507346,
LOC100507373, LOC100507564, LOC100507600, LOC100630918, LOC100630923, LOC145783, LOC149950, LOC150776, LOC152225, LOC153684, LOC154761, LOC202181, LOC220729, LOC256880, LOC283194, LOC283710, LOC283922, LOC284648, LOC284837, LOC285074, LOC286059, LOC286359, LOC286367, LOC339807, LOC344967,
LOC389247, LOC389765, LOC389906, LOC391322, LOC400958, LOC439994, LOC440300, LOC440600, LOC441242, LOC442132, LOC613037, LOC63930, LOC642236, LOC642361, LOC642846, LOC642929, LOC643339, LOC643770, LOC644656, LOC645166, LOC645513, LOC648987, LOC652276, LOC653513, LOC654342,
LOC728175, LOC728554, LOC728613, LOC728743, LOC728752, LOC81691, LOC91450, LOH12CR2, LONP1, LONP2, LOXL3, LPCAT4, LPXN, LRIF1, LRP10, LRP6, LRPPRC, LRR1, LRRC34, LRRC36, LRRC37A3, LRRC3C, LRRC43, LRRC57, LRRC59,
LRRCC1, LRRFIP2, LRRK2, LRSAM1, LSG1, LSM1, LSM10, LSM11, LSM14A, LSP1, LSR, LTA4H, LTAP1, LTN1, LUC7L2, LY75, LY75-CD302, LY86, LY9, LYPLAL1, LYRM4, LYSMD1, LZIC, LZTFL1, LZTS2,
MACC1, MAD2L1, MAD2L1BP, MAF1, MAGEF1, MAGOH, MAGOHB, MAIP1, MAK, MALAT1, MAML1, MAML2, MAN1A1, MAN2A2, MAN2B1, MAN2C1, MANBAL, MAP1LC3B, MAP1LC3B2, MAP1LC3C, MAP2K1, MAP3K1, MAP3K5, MAP3K8, MAP4,
MAP4K1, MAPDA, MAPK1, MAPK14, MAPK8IP3, MAPKBP1, MARCHF5, MARCHF6, MARCHF7, MARCHF8, MARCKS, MARS1, MAST3, MAT2A, MATCAP1, MATR3, MAVS, MAX, MAZ, MBD2, MBD5, MBLAC1, MBLAC2, MBOAT7, MBTD1,
MBTPS2, MCCC1, MCEE, MCFD2, MCM3, MCM6, MCM7, MCOLN1, MCOLN2, MCUB, MDC1, MDH1, MDH2, MDM2, MDN1, MDP1, MDS2, MEAK7, MED11, MED14, MED15, MED18, MED20, MED22, MED23,
MED27, MED29, MED4, MED6, MEF2A, MEGF8, MEIG1, MEIS2, MEMO1, MEOX1, MEPCE, METAP1, METAP2, METTL1, METTL21A, METTL23, METTL25, METTL26, METTL2A, METTL2B, METTL3, METTL8, METTL9, MFAP3, MFN1,
MFNG, MFSD8, MGAT1, MGAT2, MGAT5, MGC72080, MGLL, MGME1, MGRN1, MIA-RAB4B, MIB2, MICAL1, MICOS13, MIMS1, MINDY3, MINK1, MIPEP, MIR1181, MIR1184-1, MIR1184-2, MIR1184-3, MIR1204, MIR1260B, MIR128-1, MIR1286,
MIR1324, MIR142, MIR146A, MIR153-1, MIR1538, MIR155HG, MIR17, MIR17HG, MIR181A2HG, MIR18A, MIR191, MIR1914, MIR1915, MIR1915HG, MIR196A1, MIR19A, MIR20A, MIR21, MIR30E, MIR3143, MIR3153, MIR3155A, MIR3155B, MIR3175, MIR3176,
MIR3177, MIR3180-1, MIR3180-2, MIR3180-3, MIR3180-4, MIR3180-5, MIR3184, MIR3190, MIR3191, MIR3202-1, MIR3202-2, MIR320A, MIR320C1, MIR339, MIR340, MIR3529, MIR3613, MIR3648-1, MIR3651, MIR3652, MIR365A, MIR3660, MIR3661, MIR3662, MIR3667HG,
MIR3675, MIR3687-1, MIR3689A, MIR3689B, MIR3689C, MIR3689D1, MIR3689D2, MIR3689E, MIR3689F, MIR3913-1, MIR3913-2, MIR3945, MIR3975, MIR423, MIR425, MIR4258, MIR4269, MIR4270, MIR4278, MIR4322, MIR4434, MIR4435-1, MIR4435-2, MIR4439, MIR4442,
MIR4449, MIR4453, MIR4453HG, MIR4461, MIR4462, MIR4485, MIR4493, MIR4505, MIR4513, MIR4516, MIR4519, MIR4521, MIR4522, MIR4526, MIR4530, MIR4638, MIR4645, MIR4651, MIR4659A, MIR4659B, MIR4674, MIR4687, MIR4697, MIR4706, MIR4708
